Organism: Homo sapiens
Source: miEAA, miRBase Seed family mature

microRNAs (1):
hsa-miR-4798-5p

microRNA set: UCGGUAU
